# BAAT

Organism: Homo sapiens
Source: miEAA, NPInter mature

microRNAs (13):
hsa-miR-1261, hsa-miR-199a-3p, hsa-miR-199b-3p, hsa-miR-30e-3p, hsa-miR-374b-3p, hsa-miR-490-3p, hsa-miR-543, hsa-miR-551b-3p, hsa-miR-575, hsa-miR-578, hsa-miR-635, hsa-miR-641, hsa-miR-96-3p
